# KIJK

Organism: Homo sapiens
Source: Harmonizome dataset CCLE Cell Line Gene Expression Profiles
Set type: cell line
Association: gene-cell line associations by differential expression of gene across cell lines
Measurement: gene expression by microarray

cell line derived from haematopoietic_and_lymphoid_tissue (Cancer Cell Line Encyclopedia)

High expression (670):
GPR68, TEX29, PIK3AP1, CASKIN1, LINC02873, SPATA19, LY86-AS1, SLAMF8, DMRT1, XRRA1, GML, PCED1A, CYTH4, LINC01588, IL36R, ZSCAN25, OR7A17, ZC3H4, ZMAT5, PRCC, MBL1P, SYN1, TRIM38, OR51M1, C10orf95,
FIGLA, ZNF557, SP3, OR2L2, PRF1, IL10, THPO, CLEC4F, ERC2-IT1, DMBX1, TREM1, FUT7, ALK, NKG7, STX11, AQP9, LRG1, OSTM1-AS1, ZKSCAN1, SH2D2A, CD300C, PHYKPL, INSL5, FSCN3, C1orf94,
GPR85, SIPA1L1, GAS1, TMEM260, F12, LINC00092, FAM50B, HEATR1, RORC, SHOC1, LOC731424, LOC100506530, RYR2, S100A12, ABCA17P, SLC26A4, STPG4, ARHGEF10, PDE4DIP, FAM161B, ERCC6L2, KRT72, CENPL, SMPDL3A, ALAS1,
GLDC, S1PR1, MTMR7, SMCO1, LINC00299, INHBC, ANKRD22, TMCO2, SBNO2, SMIM43, CLRN1-AS1, CPAP, IFNK, NOD2, TRAV26-2, ATP6V0A4, ERC2, KIR2DL4, NYAP2, IRF5, TLR1, TNFRSF8, INTS10, SYTL3, IL7,
CCDC125, BLTP3B, SOCS1, KBTBD11, IL31RA, PRELID1, SFXN1, GNRHR, SEC14L3, GZMB, ANKRD35, LARS2, ITPRIPL1, RORA, PDZD2, NSD1, CDK5RAP2, TNR, MAK, LOC100130111, OXNAD1, SOCS3, PCNX2, TARS3, IL1R1,
FER1L5, NCR1, IL1R2, RCAN2, USP36, GYG1, OR5L2, SLC25A18, BATF3, SPP2, HES7, NVL, THUMPD2, ZRANB2-AS1, CCL16, LIMK2, ABCA13, SUPT3H, MYBPC2, JAK3, TEX19, ASB16, LOC284561, NOX5, RGS14,
LOC286178, STON1, BLOC1S2, TAAR9, EXOSC1, ZNF346, TAS2R39, ZNF395, PGS1, TAF1B, NSL1, C16orf82, LCE2B, TSSK1B, TMPRSS11D, IL2RA, LINC00410, LOC149373, STAT4, ALLC, MFSD6L, ELK4, ESYT2, MTERF4, IL18RAP,
IL26, HAVCR2, IL2RB, CACNA2D3, LOC285593, ASCC3, ARPC5L, KIR3DL1, MED10, C17orf67, MTR, LINC00290, FAS-AS1, NAMPT, IER5, ZBTB46, ATP13A5, LOC401442, HS3ST3B1, OR10H2, IGHV1-2, DELEC1, BCL3, NFIL3, NCOA7,
PDCD11, SERPINA1, GALM, LGALS8, KIRREL2, C3P1, LOC284395, SLITRK2, LMX1A, TDRD9, CETN1, MAML1, SSUH2, ADAM19, FLJ32154, ZNF275, KIR3DL2, DMC1, CCDC71L, CASP1, LOC100130264, CMAHP, LOC100505658, SPATA8, LOC339568,
GYS2, COL6A5, SP140, GSC, AZI2, SERPINB8, LOC100506175, ERI1, SLC15A4, TAS2R7, UCHL5, KIR2DS4, THEM4, COLQ, GPATCH2, SP7, LINC00051, GPR183, UHMK1, ZBED2, DRC9, EXOC2, FSHR, TRIM54, OSM,
DNAJB8-AS1, PPWD1, GRM1, PIK3R6, UTS2B, ARMH3, SURF4, TSHZ3, PCDHB1, RRH, CYP19A1, GNGT2, NDST2, GLIS3, ANKRD53, HTRA3, CSF1R, PTPN7, TRAV40, DENND6B, MC1R, PFKFB3, KCNQ3, IL18R1, TRAV34,
MAP3K6, ABTB3, LRRC18, HTR4, IFNL1, FOXE3, PSD4, TLE3, GLYAT, SNHG15, ANP32E, SCP2D1, LINC00304, IL27, GK, HORMAD2, WFDC6, TPRG1, CHRD, ROR2, SLC25A31, FCN2, MOBP, RAET1E, SEC31B,
CDC42SE1, POU2F3, NIBAN1, TNFRSF25, PLSCR1, RRM2, TGM5, SMIM15, LOC400794, FYCO1, ENKUR, LOC286359, CD274, MGC34800, IL12RB1, DNAJC5G, NDUFB8, ZNF598, LOC442028, STRIP2, RTN4RL2, DEGS1, CSRNP1, TRPM8, BHLHE40,
C4orf54, RYBP, LOC283038, CST11, SLCO1C1, OR10J1, KRT84, RBM22, FCAR, DGCR5, MGC12916, CWF19L1, KRT77, CASP4, ATG5, USP32, OR6W1P, RASL11A, SLC17A2, LINC00184, SLC22A4, METTL21EP, SIGLEC1, SLC2A4, COG2,
MSH3, RXFP3, NEK4, ANO3, BATF, SCGB2B2, DNAJC9-AS1, TRPM6, LETM2, SPACA7, GK2, ZDHHC16, DYNLT2, FCN3, CYP27B1, TERB1, OR2C3, TMEM132D, DYRK3, GRIN3A, CASC15, TANK, FRMD1, LOC100507513, ADAMTS12,
LOC100505918, IL36A, GPR84, PPP4R2, CSGALNACT2, DIPK2B, AFM, CARD19, OR2J2, PSTPIP1, TEX26, OR12D2, ZNF473, MTRR, FETUB, NKPD1, TPK1, WNT9B, TIMP4, ABITRAM, IFI16, SRF, CYBC1, FCF1, LOC643923,
FSAF1, FIGNL1, EXOSC3, BCL2A1, LOC339166, ART5, NT5C1B, TTN, PIK3CG, CYP3A4, MAP3K20-AS1, LINC01554, S100A8, SPAG11B, ECE2, OCLM, UXT, KIRREL3-AS3, SLC13A5, LINC00612, DCP1B, PTPRN2, MYO3B, RACGAP1P1, CBX6,
DHRS13, EXOC8, MAP3K19, NLRP7, EYS, C19orf47, SEBOX, ARHGAP19, JUNB, ISG20L2, CA5A, ADD2, ZBTB32, STAP1, C9orf72, CNBP, ITPRID1, HDC, CBARP, FMO2, SLC32A1, CD226, DAO, UPK1B, KCNT1,
GPR52, JMJD4, TRPC5, NPHP3-AS1, SLC16A7, CCDC169, HS6ST2, TACR3, CD93, TRIM7, ALB, HTR1B, MMP20, KCNK13, LRRC52, TWNK, IL3RA, MGAT1, ZC3H3, LINC00112, CD300LG, AOAH, FAM89A, SLC10A1, RCVRN,
NUP133, FBXO5, RHO, CCL17, ITK, ZFYVE27, C9orf163, DUSP12, DTHD1, KRTAP19-3, ACP3, MIP, RP1L1, TRAV8-6, THG1L, GCM1, MYO1G, ARV1, PTPN2, TAS2R1, POLE4, CYP8B1, PHF11, WRN, KRTAP9-3,
HDAC3, ALPK1, GABRR2, CHST2, MAPKAPK2, STAG1, PAXX, CLCA3P, ZNF460, SLC22A9, TEX11, IFNA5, ERCC6L, TRAV10, OTOGL, TBX20, GSTO1, ABI3, SERPINC1, ATXN3L, UQCC1, SYCE2, SEPTIN7P2, OR1D2, CFAP126,
SQOR, MRPL9, CAPN14, KRABD4, MYBL2, CFAP74, MC5R, CSRP3, MIOX, ARNT, GTF2I, HIVEP2, GNRH2, ADCY10, HSF5, MTMR6, HCK, MAPK11, TREX2, MYBPC3, SMYD2, PCARE, SIPA1, LOC100505716, TCAM1P,
OSBPL6, SPATA31D1, PRDM1, STOML2, LCE3D, TTC1, COX6B2, CFI, RACK1, CCDC134, PPA1, TGM3, IL19, SLC16A14, HHLA1, TRAV13-2, PEX5L-AS2, QTMAN, LPAL2, R3HCC1, TRPC3, DHX9, MACROD2, TRH, MRPL43,
SNORA64, MEPCE, OR51I1, NDUFS4, HRH3, RALGDS, ACBD6, DMRT3, CCL11, MGC2889, BROX, SPATA45, SPHK2, PGBDF, SPEM1, H4C1, PDZD9, HBS1L, C1orf74, G0S2, GSG1L, SLC25A12, DCP1A, NSUN2, TRAV17,
LOC574538, RASSF5, POLR3H, CD5, TCERG1, DEPDC1B, IL6R, SSBP1, LOC157273, SLC68A1, ABCF2, GARIN5B, R3HCC1L, RHPN1, LOC51145, NLRP13, SMYD3, FRMD4B, OPN5, MTNR1A, SIPA1L2, FAM90A1, HUS1B, MYPN, GCNT4,
HNRNPA3P1, ZCWPW1, IL12B, NUP50, UMODL1-AS1, OR8D1, TPRKB, LOC100506124, S100A9, IL23R, UBA52, HERC5, LINC00320, ZNF619, SLC51A, TPRA1, ABCC9, TMEM70, NWD2, TULP2, DEFA4, TRMO, SMCO3, ASMT, PARP9,
BTRC, TAF5L, HIF1AN, RBIS, ABCC11, GPR78, GUCA1A, KDM4C, DTL, F5, IFNL2, IGSF11, PCBP1-AS1, MEI1, LECT2, PGLYRP3, RHEBL1, KRTAP3-3, CRTAC1, EOMES

Low expression (222):
KRABD5, COG4, ZNF226, SEC11A, ZNF776, GNAS, NGRN, POTEKP, MAP1LC3B, TMEM97, CLIC4, UNC45A, API5, ABHD2, SOS1, ITFG1, ZNF227, ZNF230, CHD2, ZNF26, ELF4, BTBD1, CCL27, ZNF586, IDH2,
GID4, FPGT, DHTKD1, MLYCD, ACOX1, INPP5F, TARBP1, INPPL1, CHPT1, ZNF160, ZNF252P, TOGARAM1, MRPS11, MEF2A, TERF2IP, SERTAD2, FOXO3, CLDN12, KIFC3, SWAP70, SQLE, PANK1, FUNDC1, GABARAPL2, ENTPD7,
ZNF514, ZNF765, ENDOG, ZNF84, CAPN8, HERC2, RAB40B, C15orf40, ZNF140, ZNF383, LZTFL1, SIAH1, VPS35, ZNF551, NLK, PKN3, ZNF567, ZRANB1, EEF1AKMT2, MRPL46, ZNF251, HERPUD1, MGA, SMIM14, ZNF420,
BCR, CAMTA1, ZNF430, ZDHHC21, HSD17B4, BID, PSME3IP1, ALOX5, PRC1, LILRA1, CSTB, CBR4, CTNNAL1, SLITRK1, ENC1, COQ9, TMEM219, ZNF600, LASP1, ARHGAP12, ADAT1, IQGAP1, ZBED8L, ATP13A2, ZNF823,
GNPTAB, HSD17B12, PLEKHA1, TFDP2, BRD3, ZNF273, GPX4, IFTAP, APOOL, LOC100507217, RAB5B, ZNF234, PLA2G15, ZNF573, GOT2, SEPTIN11, DET1, KLF3, PDLIM1, CLCC1, C17orf100, TSC22D1, ZNF283, ZNF680, USP6NL,
TBC1D10A, ACACA, BDH2, GPRASP3, ZNF235, EFNA4, RABGAP1L, DHCR24, PHKB, KDM5B, BBS10, ZNF260, DIP2B, FOXP1-IT1, GLG1, CRTC3, LSS, ZNF136, ATP6V0D1, RFNG, DYNC1LI2, CIMIP4, ARHGAP1, TIMM8B, AKAP13,
ZNF780B, SH2B3, FBXO31, TTC23, TTC14, ABHD6, WDR44, LRRC28, MRPS33, SPAG7, MS4A2, FAM117A, TRUB1, HSBP1, WHAMM, INPP5A, CTBP2, LOC100507487, CASP6, RHOBTB3, RRAS2, PIK3C2A, MVD, TCEAL4, ENAH,
SLC35E3, HS1BP3, SMURF2, KANSL1-AS1, GTF2IRD1, SNX19, POLG, RALGPS2, BPHL, RAB11A, GPD2, MTA3, CYP51A1, ZNF708, CILK1, YOD1, DENND10P1, SOCS6, RAB11FIP1, NAGLU, COA3, MNS1, WDR11, CBY1, CNEP1R1,
RAB18, NPW, TBC1D1, ZNF468, ZNF441, TGFBR1, RSPRY1, ZNF304, ZNF566, VEGFB, AARS1, BAZ2B, VPS33B, TSPAN14, MAGED1, MYH3, FKBP3, TRIM68, FXR2, FAM185A, NRIP1, SLC44A2
